Organism: Homo sapiens
Source: Probes & Drugs

Targets (6):
- GAA (alpha glucosidase): biochemical pActivity 5.0
- HPGD (15-hydroxyprostaglandin dehydrogenase): biochemical pActivity 4.6
- HTT (huntingtin): biochemical pActivity 6.2
- KDM4E (lysine demethylase 4E): biochemical pActivity 4.4
- MAPT (microtubule associated protein tau): biochemical pActivity 4.9
- NPSR1 (neuropeptide S receptor 1): biochemical pActivity 5.0

Compound: PD233600
